Gene set: GOBP_APOPTOTIC_CELL_CLEARANCE
Species: Mus musculus
Database: MSigDB 2026.2.Mm, GO biological process
Description: apoptotic cell clearance
Exact source: GO:0043277

Members (45):
- Abca7 (ATP-binding cassette, sub-family A member 7)
- Adgrb1 (adhesion G protein-coupled receptor B1)
- Alox15 (arachidonate 15-lipoxygenase)
- Anxa1 (annexin A1)
- Axl (AXL receptor tyrosine kinase)
- Becn1 (beclin 1, autophagy related)
- C2 (complement C2)
- C3 (complement component 3)
- Ccl2 (C-C motif chemokine ligand 2)
- Ccr2 (C-C motif chemokine receptor 2)
- Cd300lf (CD300 molecule like family member F)
- Cd36 (CD36 molecule)
- Dnase2a (deoxyribonuclease II alpha)
- Fcnb (ficolin B)
- Gas6 (growth arrest specific 6)
- Havcr1 (hepatitis A virus cellular receptor 1)
- Hmgb1 (high mobility group box 1)
- Itgav (integrin alpha V)
- Itgb3 (integrin beta 3)
- Jmjd6 (jumonji domain containing 6)
- Lrp1 (low density lipoprotein receptor-related protein 1)
- Marco (macrophage receptor with collagenous structure)
- Megf10 (multiple EGF-like-domains 10)
- Mertk (MER proto-oncogene tyrosine kinase)
- Mfge8 (milk fat globule EGF and factor V/VIII domain containing)
- Nr1h3 (nuclear receptor subfamily 1, group H, member 3)
- Pear1 (platelet endothelial aggregation receptor 1)
- Rac1 (Rac family small GTPase 1)
- Rara (retinoic acid receptor, alpha)
- Scarb1 (scavenger receptor class B, member 1)
- Spg11 (SPG11, spatacsin vesicle trafficking associated)
- Tgm2 (transglutaminase 2, C polypeptide)
- Thbs1 (thrombospondin 1)
- Timd2 (T cell immunoglobulin and mucin domain containing 2)
- Timd4 (T cell immunoglobulin and mucin domain containing 4)
- Timd5 (T cell immunoglobulin and mucin domain containing 5)
- Timd6 (T cell immunoglobulin and mucin domain containing 6)
- Trem2 (triggering receptor expressed on myeloid cells 2)
- Trex1 (three prime repair exonuclease 1)
- Tyro3 (TYRO3 protein tyrosine kinase 3)
- Tyrobp (TYRO protein tyrosine kinase binding protein)
- Xkr4 (XK related 4)
- Xkr6 (XK related 6)
- Xkr7 (XK related 7)
- Xkr8 (XK related 8)
